Organism: Rattus norvegicus
Source: Rat Genome Database disease ontology annotations
Evidence codes: IEP expression pattern

Genes annotated directly (1):
- Ccl2 (C-C motif chemokine ligand 2): IEP PMID:20231821

Disease: Granulomatous Interstitial Nephritis
Inflammation of the interstitial tissue of the kidney with formation of granulomas.
Identifier: DOID:9007988
Synonyms: GIN
Parent terms: is a interstitial nephritis
